GO0006120 mitochondrial electron transport nadh to ubiquinone
Rattus norvegicus, miEAA, miRWalk GO mature

microRNAs (4):
rno-let-7d-5p, rno-miR-124-3p, rno-miR-134-5p, rno-miR-376b-5p
